Organism: Homo sapiens
Source: GenCC gene-disease validity submissions

Genes (1):
- GRIN2A (glutamate ionotropic receptor NMDA type subunit 2A): supportive (autosomal dominant, Orphanet) PMID:23933818 PMID:23933819

Disease: continuous spikes and waves during sleep
Identifier: MONDO:0019123
